CXCL5 (Homo sapiens): relations recorded in MSigDB transcription factor motif sets

CXCL5 has its expression controlled by FOXF2; GATA1; GATA4; JUN; RELA; SRF.